# TG(18:1(11Z)/20:4(5Z,8Z,11Z,14Z)/18:1(9Z))

Organism: Homo sapiens
Source: Harmonizome dataset HMDB Metabolites of Enzymes
Set type: metabolite
Association: protein-metabolite associations by manual literature curation
Measurement: association by literature curation

Genes (34):
PNPLA4 MOGAT1 DGAT1 CD36 MGLL CETP APOE LIPG MOGAT2 P4HB LIPC LIPE PLB1 CEL LPL SLC27A1 APOC3 PNLIP APOA5 MOGAT3 PNLIPRP1 CPT1B LIPF APOA4 PNLIPRP2
DGAT2 PNPLA3 LIPA MTTP APOA1 CES1 CPT1A APOB CPT2

Link: http://www.hmdb.ca/metabolites/HMDB49472
